Disease: hemangioblastoma
Species: Xenopus laevis
Database: Alliance of Genome Resources disease annotations
Description: A benign tumor of the nervous system that may occur sporadically or in association with VON HIPPEL-LINDAU DISEASE. It accounts for approximately 2% of intracranial tumors, arising most frequently in the cerebellar hemispheres and vermis. Histologically, the tumors are composed of multiple capillary and sinusoidal channels lined with endothelial cells and clusters of lipid-laden pseudoxanthoma cells. Usually solitary, these tumors can be multiple and may also occur in the brain stem, spinal cord, retina, and supratentorial compartment. Cerebellar hemangioblastomas usually present in the third decade with INTRACRANIAL HYPERTENSION, and ataxia. (From DeVita et al., Cancer: Principles and Practice of Oncology, 5th ed, pp2071-2)
Identifier: DOID:5241
Synonyms: capillary hemangioblastoma; hemangioblastomas; Multiple Hemangioblastoma; multiple hemangioblastomas
Parent terms: is a hemangioma; is a capillary hemangioma
Child terms with annotated genes: von Hippel-Lindau disease (11)
Evidence codes: IEA electronic annotation

Associated genes (7):
- cxcr4.L (C-X-C motif chemokine receptor 4 L homeolog): marker via orthology, IEA based on CXCR4 (Hsa)
- cxcr4.S (C-X-C motif chemokine receptor 4 S homeolog): marker via orthology, IEA based on CXCR4 (Hsa)
- dll4.L (delta-like 4 L homeolog): marker via orthology, IEA based on DLL4 (Hsa)
- dll4.S (delta-like 4 S homeolog): marker via orthology, IEA based on DLL4 (Hsa)
- hey1.L (hes related family bHLH transcription factor with YRPW motif 1 L homeolog): marker via orthology, IEA based on HEY1 (Hsa)
- hey1.S (hes related family bHLH transcription factor with YRPW motif 1 S homeolog): marker via orthology, IEA based on HEY1 (Hsa)
- notch4.S (notch 4 S homeolog): marker via orthology, IEA based on NOTCH4 (Hsa)

Further genes annotated to more specific terms (11):
- vhl.L (von Hippel-Lindau tumor suppressor L homeolog)
- vhl.S (von Hippel-Lindau tumor suppressor S homeolog)
- slc18a1.S (solute carrier family 18 member A1 S homeolog)
- mmp3.L (matrix metallopeptidase 3 L homeolog)
- slc18a1.L (solute carrier family 18 member A1 L homeolog)
- epas1.L (endothelial PAS domain protein 1 L homeolog)
- hif1a.L (hypoxia inducible factor 1 subunit alpha L homeolog)
- ccnd1.S (cyclin D1 S homeolog)
- epas1.S (endothelial PAS domain protein 1 S homeolog)
- ccnd1.L (cyclin D1 L homeolog)
- hif1a.S (hypoxia inducible factor 1 subunit alpha S homeolog)
